Set: Prostate Male 70-79
Species: Homo sapiens
Database: Enrichr library GTEx Tissues V8 2023
Set type: genes expressed above or below average in a tissue or tissue sample
Resource: https://gtexportal.org/home/

Up-regulated or higher (100):
FOXA1, ALDH1A3, HOXB13, SLC15A2, ZNF613, RDH11, IGF1, GATA5, CYB561D2, SLC14A1, ISL1, ZNF350, POU5F1B, TMPRSS2, P2RX2, WNT2, PRDM8, TMCO4, HOXD12, NTF4, SIRAL2, CRISPLD2, DEFB136, TSLP, BMP4,
AR, TNFSF15, MSMB, HOXD10, SLC45A3, CPA6, ZNF615, GLIS1, RLN1, CST1, NTRK1, KLK4, PRAC2, ZNF761, TMEM26, CDC42EP5, TRPC4, BMP5, GATA2, COL16A1, PABPC4L, AMD1, NBL1, MESP1, ANO7,
TULP1, NKX3-1, TBL1X, SERPINB11, CHD3, ZNF226, EPHA3, GSTM2, EBF4, STEAP2, PAGE4, SRD5A2, EVX1, PRAC1, CFAP69, KLK3, MKX, SCUBE2, DUX4, HIC1, CLEC4F, MMP23B, CHRNA2, SPDEF, ZNF888,
NTN5, TTLL3, POTEM, LPAR6, TGFB3, CGNL1, INAFM1, STRA6, KLK2, ARTN, RIPPLY3, TTC6, ZNF816, OR51E2, CREB3L4, HSF4, POTEH, GCNT2, XKR5, PAK1IP1, HOXD9, SLC30A4, UPK3A, SMO, HOXA13
